Dermatopathia pigmentosa reticularis ORPHA:86920
Homo sapiens, Enrichr library Orphanet Augmented 2021

Set type: genes associated with a disease
Resource: http://www.orphadata.org/

Genes (101):
- LAMC2 (laminin subunit gamma 2)
- CERS3 (ceramide synthase 3)
- CARD18 (caspase recruitment domain family member 18)
- KLK9 (kallikrein related peptidase 9)
- GJB5 (gap junction protein beta 5)
- SDR9C7 (short chain dehydrogenase/reductase family 9C member 7)
- COL17A1 (collagen type XVII alpha 1 chain)
- CALML3 (calmodulin like 3)
- KRT16P5 (keratin 16 pseudogene 5)
- ATP5MC1P6 (ATP synthase membrane subunit c locus 1 pseudogene 6)
- LCE3E (late cornified envelope 3E)
- PGLYRP3 (peptidoglycan recognition protein 3)
- FAM25A (family with sequence similarity 25 member A)
- DSG1 (desmoglein 1)
- SERPINB3 (serpin family B member 3)
- SPRR2A (small proline rich protein 2A)
- GPR87 (G protein-coupled receptor 87)
- KRT15 (keratin 15)
- SACK1C (scaffolding CK1 anchoring protein C)
- KRTDAP (keratinocyte differentiation associated protein)
- SCEL (sciellin)
- RAET1L (retinoic acid early transcript 1L)
- CAPNS2 (calpain small subunit 2)
- SERPINB7 (serpin family B member 7)
- KPRP (keratinocyte proline rich protein)
- SPRR2G (small proline rich protein 2G)
- SERPINB5 (serpin family B member 5)
- SPRR4 (small proline rich protein 4)
- FOXN1 (forkhead box N1)
- LCE1B (late cornified envelope 1B)
- SPRR1A (small proline rich protein 1A)
- SERPINB12 (serpin family B member 12)
- SPRR2E (small proline rich protein 2E)
- ADGRF4 (adhesion G protein-coupled receptor F4)
- SYT8 (synaptotagmin 8)
- FAT2 (FAT atypical cadherin 2)
- KLK5 (kallikrein related peptidase 5)
- KRT6C (keratin 6C)
- PGLYRP4 (peptidoglycan recognition protein 4)
- RPTN (repetin)
- GJB4 (gap junction protein beta 4)
- TP63 (tumor protein p63)
- CALML5 (calmodulin like 5)
- SFN (stratifin)
- GSDMC (gasdermin C)
- KPLCE (KPRP N-terminal and LCE C-terminal like protein)
- KRT78 (keratin 78)
- KRT16P4 (keratin 16 pseudogene 4)
- CRCT1 (cysteine rich C-terminal 1)
- LCE3D (late cornified envelope 3D)
- TRIM29 (tripartite motif containing 29)
- IL20RB (interleukin 20 receptor subunit beta)
- S100A14 (S100 calcium binding protein A14)
- KRT6A (keratin 6A)
- CLCA2 (chloride channel accessory 2)
- LCE1C (late cornified envelope 1C)
- TNS4 (tensin 4)
- KRT16P3 (keratin 16 pseudogene 3)
- RNASE7 (ribonuclease A family member 7)
- FAM25BP (family with sequence similarity 25 member B, pseudogene)
- IVL (involucrin)
- SPRR1B (small proline rich protein 1B)
- KRT9 (keratin 9)
- S100A7 (S100 calcium binding protein A7)
- SBSN (suprabasin)
- S100A2 (S100 calcium binding protein A2)
- LGALS7B (galectin 7B)
- SPRR2D (small proline rich protein 2D)
- SLC10A6 (solute carrier family 10 member 6)
- DSC3 (desmocollin 3)
- SLURP1 (secreted LY6/PLAUR domain containing 1)
- DSG3 (desmoglein 3)
- PNLIPRP3 (pancreatic lipase related protein 3)
- KRT14 (keratin 14)
- KLK8 (kallikrein related peptidase 8)
- KRT16P6 (keratin 16 pseudogene 6)
- CST6 (cystatin E/M)
- KRT6B (keratin 6B)
- DUOXA1 (dual oxidase maturation factor 1)
- IL36RN (interleukin 36 receptor antagonist)
- LGALS7 (galectin 7)
- CWH43 (cell wall biogenesis 43 C-terminal homolog)
- GJB3 (gap junction protein beta 3)
- KLK7 (kallikrein related peptidase 7)
- KRT5 (keratin 5)
- ALDH3B2 (aldehyde dehydrogenase 3 family member B2)
- LY6D (lymphocyte antigen 6 family member D)
- WFDC5 (WAP four-disulfide core domain 5)
- SERPINB13 (serpin family B member 13)
- KRT75 (keratin 75)
- FGFBP1 (fibroblast growth factor binding protein 1)
- SERPINB4 (serpin family B member 4)
- KRT17 (keratin 17)
- LIPK (lipase family member K)
- PKP1 (plakophilin 1)
- IGFL1 (IGF like family member 1)
- CDSN (corneodesmosin)
- ANXA8 (annexin A8)
- KRT16 (keratin 16)
- ANXA8L1 (annexin A8 like 1)
- BNC1 (basonuclin zinc finger protein 1)
